Organism: Homo sapiens
Source: miEAA, NPInter mature

microRNAs (16):
- hsa-miR-409-5p
- hsa-miR-370-3p
- hsa-miR-30e-3p
- hsa-miR-30b-3p
- hsa-miR-1224-3p
- hsa-miR-135b-5p
- hsa-miR-338-3p
- hsa-miR-425-5p
- hsa-miR-376a-3p
- hsa-miR-502-5p
- hsa-miR-760
- hsa-miR-154-3p
- hsa-miR-376b-3p
- hsa-miR-30d-3p
- hsa-miR-487a-3p
- hsa-miR-501-3p

microRNA set: CTC-444N24.8
